Organism: Homo sapiens
Source: Harmonizome dataset GO Biological Process Annotations 2015
Set type: biological process

Genes (186):
ZSWIM2 BFAR ANAPC11 TRAF2 ANAPC4 PSMB4 RNF180 PSMD4 DZIP3 UBE2E3 RNF216 UBE2Q2 DDB2 UBE2W PSMD11 UBE2U NPEPPS WWP2 PSMD1 BCL2 UBE2G2 UBE2E2 STUB1 PSME2 PSMD14
RUSC1 PSMB10 PELI3 RNF115 HUWE1 MARCHF8 TNKS UBE2E1 UBE2O PSMD13 UBR5 PSMD7 PSMD8 UBE2G1 UBC ANAPC7 RNF4 BIRC2 PSMD2 UBE2C PSMC4 MARCHF1 MKRN1 PSMB8 ANAPC1
PSMB9 CUL3 UBE2R2 PSMD9 RPS27A UBA52 SKP2 UBE2J2 RNF168 PSMC5 PSMA8 TTC3 UBE2N RNF126 UBE4A BLMH PSMC3 ZNRF1 KLHL3 RNF146 UBE2D4 PSMD12 PSMB5 MARCHF5 PSMD5
UBE2D3 RC3H2 UBE2D1 UBE2L3 AXIN1 RNF6 RNF152 PSMC1 UBE2S UBE2NL TRIM38 HLTF PSMA5 BRCA1 CDC26 NEDD4 LRSAM1 FBXO22 LNPEP RNF5 RNF8 PSME3 CDC34 PSMB3 PSMA7
PELI1 KLHL20 ITCH MARCHF6 AMFR BARD1 UBE2K CHFR UBB TRIM5 ANAPC13 UBE2V2 HACE1 UBOX5 UBE2D2 PPIL2 PSME4 TRIM21 NEDD4L ANAPC5 PSMC6 RNF20 TRIM27 PSMD6 CDC27
RNF167 UBE2T ANAPC2 RNF31 UBE2B BTRC FBXW11 UBE2Z DTL UBE3A FBXO4 PRPF19 ZFP91 RNF34 PSME1 TOPORS UBE2A ASB2 NHLRC1 PSMD3 HDAC6 RNF41 PSMA3 SASH1 SHPRH
PRKN UBE3C G2E3 RNF111 PSMA1 TPP2 PSMB1 TNKS2 PSMB11 UBE2H SHARPIN TNFAIP3 SMURF1 ARIH2 TRIM32 TRIM56 CBFB TRAF6 KLHL42 PSMC2 PSMA6 RFFL CDC23 PSMA2 RBCK1
PSMB2 FZR1 PSMA4 PSMD10 RNF187 PSMF1 ANAPC10 CDC16 ERCC8 PSMB7 PSMB6

Gene set: protein polyubiquitination
Addition of multiple ubiquitin groups to a protein, forming a ubiquitin chain. (Gene Ontology, GO_0000209)
Link: http://amigo.geneontology.org/amigo/term/GO:0000209
